Set: 17012836-Table4
Species: Homo sapiens
Database: Harmonizome dataset GeneSigDB Published Gene Signatures
Study: PMID:17012836
Link: http://genesigdb.org/genesigdb/signaturedetail.jsp?signatureId=17012836-Table4
Set type: PubMedID
Association: gene-PubMedID associations by PubMedID of publication reporting gene signature
Measurement: association by data aggregation

Genes (7):
- CRP (C-reactive protein)
- CXCL8 (C-X-C motif chemokine ligand 8)
- CXCR4 (C-X-C motif chemokine receptor 4)
- FGB (fibrinogen beta chain)
- IFITM1 (interferon induced transmembrane protein 1)
- NNMT (nicotinamide N-methyltransferase)
- SERPINA1 (serpin family A member 1)
